# obviously

Organism: Homo sapiens
Source: Harmonizome dataset GeneRIF Biological Term Annotations
Set type: biological term
Association: gene-biological term associations from literature-supported statements describing functions of genes
Measurement: association by literature curation

Genes (78):
MTHFR, CBS, CCL2, EZR, PTTG1, MADD, HDAC6, VEGFA, ZBTB7A, FN1, PTAFR, KITLG, MMP3, PTEN, PLAU, IL17A, MICB, GJB2, ETS1, FOXP3, CDH1, FGF2, GDF15, GJB1, APC,
AVEN, HMOX1, IQGAP1, NFE2L2, CCN2, WNT3A, LDHB, CCL19, MSH6, HMGB1, CRYGC, MIR21, MICA, GPLD1, IGF2, WNT2, USP14, EPO, PTGS2, PTPA, PEBP1, MPL, SECISBP2, EGFR, CCL5,
MAP2K1, CTNNB1, GJA1, HLA-E, S1PR1, ADORA2A, CSF2, HIF1A, PPARG, BCL2, TNFRSF6B, SLC6A4, PIK3CB, TBPL1, BIRC5, MMP1, HMGA2, MSH2, TGFB1, MAP4K4, USP2, PRG2, PDE7B, BDNF, FHIT,
GPX2, CDKN2A, PDE5A
